amlodipine
Homo sapiens, DrugCentral

Targets (15):
- ADRA1A (adrenoceptor alpha 1A): pKi 5.63; gpcr
- ADRA1B (adrenoceptor alpha 1B): pKi 5.1; gpcr
- ADRA1D (adrenoceptor alpha 1D): pKi 5.27; gpcr
- ADRA2A (adrenoceptor alpha 2A): pKi 6.646; gpcr
- ADRA2C (adrenoceptor alpha 2C): pKi 6.583; gpcr
- AOX1 (aldehyde oxidase 1): pIC50 5.26; enzyme
- CA1 (carbonic anhydrase 1): enzyme
- CACNA1C (calcium voltage-gated channel subunit alpha1 C): blocker; mechanism of action; ion channel
- CACNA1D (calcium voltage-gated channel subunit alpha1 D): blocker; mechanism of action; pKi 7; ion channel
- CACNA1H (calcium voltage-gated channel subunit alpha1 H): pKi 4.507; ion channel
- CACNA2D1 (calcium voltage-gated channel auxiliary subunit alpha2delta 1): pKi 7.2; ion channel
- CACNG1 (calcium voltage-gated channel auxiliary subunit gamma 1): pKi 7.2; ion channel
- HTR6 (5-hydroxytryptamine receptor 6): pKi 5.871; gpcr
- KCNK2 (potassium two pore domain channel subfamily K member 2): pIC50 6.4; ion channel
- SLC6A3 (solute carrier family 6 member 3): pKi 5.358; transporter
